Term: megakaryoblast
Species: Homo sapiens
Database: TISSUES (Jensen lab), knowledge channel; confidence from 1 to 5
Description: The earliest cytologically identifiable precursor in the thrombocytic series, a large cell that matures to form a promegakaryocyte.
Identifier: BTO:0001164
Parent terms: part of bone marrow; part of bone marrow cell
Aspect: BrendaTissueOBO

Genes annotated directly (3):
- IL33R (interleukin 33 receptor): confidence 4, UniProtKB-RC
- CD34 (CD34 molecule): confidence 4, UniProtKB-RC
- EPOR (erythropoietin receptor): confidence 4, UniProtKB-RC
